Organism: Gallus gallus
Source: Gene Ontology annotations
Aspect: molecular function
Evidence codes: IBA biological aspect of ancestor; IEA electronic annotation

Genes annotated directly (2):
- AIFM2 (apoptosis inducing factor, mitochondria associated 2): enables, IBA; IEA
- ETFDH: enables, IEA

GO term: electron-transferring-flavoprotein dehydrogenase activity
Catalysis of the reaction: a ubiquinone + reduced [electron-transfer flavoprotein] = a ubiquinol + H+ + oxidized [electron-transfer flavoprotein].
Identifier: GO:0004174
Parent terms: is a electron transfer activity; is a oxidoreductase activity, acting on the CH-NH group of donors, quinone or similar compound as acceptor
